# PMC2929951__F8

Organism: Homo sapiens
Source: Harmonizome dataset PFOCR Pathway Figure Associations 2023
Set type: pathway

Mapping Drug Physico-Chemical Features to Pathway Activity Reveals Molecular Networks Linked to Toxicity Outcome (Pathway Figure Optical Character Recognition, )

Genes (19):
- APC (APC regulator of Wnt signaling pathway)
- CBL (Cbl proto-oncogene)
- DAAM1 (dishevelled associated activator of morphogenesis 1)
- ERBB2 (erb-b2 receptor tyrosine kinase 2)
- ERBB4 (erb-b2 receptor tyrosine kinase 4)
- FN1 (fibronectin 1)
- GPX1 (glutathione peroxidase 1)
- GRB2 (growth factor receptor bound protein 2)
- GSK3B (glycogen synthase kinase 3 beta)
- JUN (Jun proto-oncogene, AP-1 transcription factor subunit)
- MYC (MYC proto-oncogene, bHLH transcription factor)
- NEFH (neurofilament heavy chain)
- NEFL (neurofilament light chain)
- NEFM (neurofilament medium chain)
- ROCK2 (Rho associated coiled-coil containing protein kinase 2)
- SOD1 (superoxide dismutase 1)
- SRC (SRC proto-oncogene, non-receptor tyrosine kinase)
- TGFA (transforming growth factor alpha)
- WNT11 (Wnt family member 11)

Study: PMC2929951
Link: https://pfocr.wikipathways.org/figures/PMC2929951__F8.html
